Organism: Homo sapiens
Source: Gene Ontology annotations
Aspect: biological process
Evidence codes: IDA direct assay; IEA electronic annotation; IMP mutant phenotype

Genes annotated directly (3):
- SCARB1 (scavenger receptor class B member 1): involved in, IDA PMID:11792700
- DDAH1 (dimethylarginine dimethylaminohydrolase 1): involved in, IEA
- KDR (kinase insert domain receptor): acts upstream of or within, IDA PMID:10600473; IMP PMID:9837777

GO term: positive regulation of nitric oxide-cGMP mediated signal transduction
Any process that increases the rate, frequency or extent of nitric oxide-cGMP mediated signal transduction.
Identifier: GO:0141150
Parent terms: is a regulation of nitric oxide-cGMP mediated signal transduction; is a positive regulation of intracellular signal transduction
Regulates: positively regulates nitric oxide-cGMP-mediated signaling
